# ZNF749 (zinc finger protein 749)

Organism: Homo sapiens
Source: ChEA3 tissue library, urinary
Content: genes co-expressed with the factor in samples of this tissue

Co-expressed genes (300):
RBM12, ZBED4, ADNP2, ACACA, XPO5, ZNF607, ZBTB39, NUP50, LIG3, HEATR6, TTI1, GTF3C4, ZNF507, ZNF45, FIGNL1, SRPK1, POLR1B, SUV39H2, ZBTB33, ZNF317, ZNF551, SOCS4, ZNF543, HASPIN, ZNF416,
SELENOI, RLIM, DCP2, SIX4, DNA2, JADE3, ZNF146, PANK3, MRPS30, ANAPC1, SMG8, ZNF473, MSH6, EXOC8, TRMT5, RBM12B, CAD, NDC1, TASOR2, GCN1, TSR1, KLHL11, XPO4, URB2, PRKDC,
ZNF530, CCNT1, ANKRD27, CEP72, CCSAP, GEMIN4, AARS2, TTF2, SENP3-EIF4A1, NUP58, ERI2, XPOT, ZNF805, ZNF324, CHML, MYBBP1A, SMIM13, STIL, GPR63, DDIAS, ZNF8-ERVK3-1, NUP155, CRKL, PM20D2, RBAK,
WDCP, KPNB1, TICRR, FANCB, PALB2, LSM11, ESPL1, OCRL, ZNF304, FASN, FANCM, RBM15, ZNF30, TTK, RAD54B, BEND3, CHD8, ERCC6L, TWNK, ZNF614, BLM, WDR3, TOPBP1, CDCA2, DCLRE1A,
BEND4, FBXO28, TMPO, DEPDC1, RNGTT, UCK2, TYW2, POLR1A, DHX37, FBXO41, INTS7, NUP205, GTF3C3, BUB3, ZMYM1, PLEKHA8, ZNF398, FEM1B, RAB39A, SLC35F1, ZNF239, ATAD2, NOL11, CCDC15, ZFP64,
ZSCAN29, CENPF, HEATR1, TAF5L, DHX8, SF3B3, CENPI, WDHD1, TOP2A, LIN28B, NOC3L, UBA2, ZNF221, NLE1, ZNF887P, UTP20, STK35, PIGW, ZNF678, KNL1, ZFP30, NAA25, DHX34, CEP85, KIF14,
G3BP1, ASCC3, TMEM170B, WRAP73, ZNF646, ELAVL2, FANCD2, FASTKD5, NEMP1, HAUS6, IGF2BP1, SOCS7, LINC02693, ORC1, MASTL, CDK1, SYNCRIP, ZNF227, FANCI, ISL2, PIK3R4, JPH1, PDCD11, C18orf54, KIF4A,
GMPS, ZZZ3, MTMR4, KIF23, ZNF155, GTF3C1, NUFIP2, BUB1B, NKRF, IARS1, UBE3C, NPTX1, XPO1, SCML2, RP11-598P20.3, RNF169, SIKE1, CKAP5, ZNF138, CEBPG, RBL1, PTPN11, DIDO1, AEN, NCR3LG1,
KBTBD6, ZBTB24, TOP3A, ZNF526, KIF11, NCAPG, MYO19, NKX2-4, GEMIN5, SASS6, TRIM9, BRIP1, EXO1, TFAM, MCM4, RP11-315D16.2, TXLNG, MCMBP, POLA1, RP11-564D11.3, FAXC, MCM3, RHOQP1, RAD1, CCNJ,
WDR76, NUP133, ZNF180, KRR1, POLR3A, PDK3, RCC2, EME1, TARBP1, CAND1, RFC3, TDP1, ERCC3, DDX12P, CTPS1, SPRTN, ALG10B, ARHGAP11A, POMK, DHX15, DARS2, PHKA1, CCNF, MKI67, ZNF222,
INCENP, E2F7, FAM169A, NCAPD3, EFTUD2, ZNF256, ZNF786, POLE2, C6orf120, CELSR3, SLC30A10, NUP85, RFC5, TRRAP, MIS18BP1, TOB2P1, WDR36, ELOVL4, SLC7A1, GPR180, PFAS, KLHL15, NSD2, RP11-438J1.1, ZNF845,
ARL5B, NOC2L, MIEF1, XRCC3, TXNDC16, CTD-3138B18.4, TARS1, CDK5R1, GNL3L, PRDM13, PLK4, SKP2, DDX31, ACVR2B, ASB7, PRPF8, MARS2, CSE1L, DHX33, XK, BORA, FBXO45, PDCD2, DTL, TMEM74
